Gene list: protein stabilization (GO:0050821)
Species: Drosophila melanogaster
Database: FlyEnrichr library GO Biological Process GeneRIF Predicted zscore
Set type: genes predicted for the term from their co-expression with genes already linked to it

Genes (19):
ADD1, Cenp-C, chif, Chro, CoRest, DIP2, disp, E(bx), east, enok, Girdin, H, hang, hop, nito, Nup153, Nup358, Polr2A, Sfmbt
